Panel: Mendeliome (part 24 of 24)
Species: Homo sapiens
Database: PanelApp Australia gene panels (green: diagnostic grade; amber: borderline; red: low evidence)
Description: This panel was developed and is maintained by VCGS, and contains genes currently associated with Mendelian gene disorders. This excludes genes listed in the Incidentalome. It is a consensus panel used by RMH.

Genes on the panel, continued:
- SLC35C1: green, (biallelic; Congenital disorder of glycosylation, type IIc, MIM# 266265, MONDO:0009953) PMID:11326279 PMID:12116250
- ANTXR1 (ANTXR cell adhesion molecule 1): green, (biallelic; GAPO syndrome, MIM# 230740) PMID:23602711 PMID:25045128
- FNIP1: green, (biallelic; Immunodeficiency 93 and hypertrophic cardiomyopathy, MIM# 619705) PMID:32181500 PMID:32905580
- VMA12: green, (biallelic; Congenital disorder of glycosylation, type IIp MIM# 616829) PMID:26833330 PMID:29321044
- SLC9A1: green, (biallelic; Lichtenstein-Knorr syndrome, MIM# 616291) PMID:25205112 PMID:30018422
- RRAGC: green, (monoallelic; Long-Olsen syndrome, MIM#	620609) PMID:37057673 PMID:27234373
- TBCE: green, (biallelic; Encephalopathy, progressive, with amyotrophy and optic atrophy; Hypoparathyroidism-retardation-dysmorphism syndrome) PMID:27666369
- RBM8A: green, (biallelic; Thrombocytopenia-absent radius syndrome, MIM# 274000)
- ZMYND8: green, (monoallelic; Neurodevelopmental disorder, MONDO:0700092, ZMYND8-related; Delayed speech and language development) PMID:35916866 PMID:32530565
- MAK: green, (biallelic; Retinitis pigmentosa 62, MIM# 614181) PMID:21825139 PMID:21835304
- DMC1: green, (biallelic; Primary ovarian failure, MONDO:0005387, Azoospermia, MONDO:0100459, DMC1-related)
- MAP3K6: red, (monoallelic; Neurovascular disorder, MONDO:0043218, MAP3K6-related) PMID:33728376 PMID:40947452
- POLA1: green, (x-linked; Pigmentary disorder, reticulate, with systemic manifestations, X-linked, MIM# 301220; Van Esch-O'Driscoll syndrome OMIM# 301030) PMID:27019227 PMID:31006512
- AOPEP (aminopeptidase O (putative)): green, (biallelic; Dystonia 31, MIM# 619565) PMID:34596301
- ETV1: red, (unknown) PMID:16254181 PMID:34430591
- RRAGD: green, (monoallelic; Inherited renal tubular disease, MONDO:0015962, RRAGD-related; dilated cardiomyopathy)
- KPNA7: amber, (biallelic; Oocyte/zygote/embryo maturation arrest 17, MIM# 620319; Neurodevelopmental disorder (MONDO#0700092), KPNA7-related) PMID:24045845 PMID:32179771
- MYH8: green, (monoallelic; Trismus-pseudocamptodactyly syndrome MIM# 158300; Carney complex variant MIM# 608837) PMID:28377322 PMID:18049072
- NEFL: green, (both monoallelic and biallelic; Charcot-Marie-Tooth disease, dominant intermediate G, MIM# 617882; Charcot-Marie-Tooth disease, type 1F, MIM# 607734) PMID:10841809 PMID:12393795
- SEC16B: amber, (monoallelic; Polycystic liver disease (with or without kidney cysts), MONDO:0000447, SEC16B-related) PMID:28375157 PMID:28862642
- IL6: red, (unknown; {Crohn disease-associated growth failure} 266600; {Intracranial hemorrhage in brain cerebrovascular malformations, susceptibility to} 108010)
- CDC14A (cell division cycle 14A): green, (biallelic; Deafness, autosomal recessive 32, with or without immotile sperm, MIM# 608653) PMID:29293958 PMID:2725905
- SAG: green, (both monoallelic and biallelic; Oguchi disease-1, MIM# 258100; Retinitis pigmentosa 47, autosomal recessive MIM# 613758) PMID:7670478 PMID:9565049
- ASMT: red, (unknown) PMID:21251267
- METAP1: red, (biallelic; Intellectual disability, aggression, neurodevelopmental delay)
- PLD3: amber, (monoallelic; Spinocerebellar ataxia 46 MIM#617770) PMID:29053796 PMID:30312375
- IKZF1 (IKAROS family zinc finger 1): green, (monoallelic; Immunodeficiency, common variable, 13 MIM# 616873; recurrent bacterial respiratory infections) PMID:21548011 PMID:26981933
- FGF12: green, (monoallelic; Developmental and epileptic encephalopathy 47, MIM# 617166) PMID:32645220 PMID:27164707
- PTPRQ (protein tyrosine phosphatase receptor type Q): green, (both monoallelic and biallelic; Deafness, autosomal recessive 84A, MIM# 613391; Deafness, autosomal dominant 73, MIM# 617663) PMID:33229591 PMID:20346435
- SETD1B: green, (monoallelic; Epilepsy with myoclonic absences; intellectual disability) PMID:32546566 PMID:29322246
- SEMA3F: green, (monoallelic; Hypogonadotropic hypogonadism) PMID:33495532
- OOEP (oocyte expressed protein): amber, (biallelic; Multi locus imprinting disturbance in offspring; female infertility due to oocyte meiotic arrest MONDO:0044626) PMID:29574422 PMID:35946397
- DEAF1: green, (both monoallelic and biallelic; Neurodevelopmental disorder with hypotonia, impaired expressive language, and with or without seizures 617171; Vulto-van Silfout-de Vries syndrome 615828) PMID:30923367 PMID:24726472
- RNF139: red, (monoallelic; Renal cell carcinoma MIM#144700) PMID:9689122
- CCDC62: red, (biallelic; Spermatogenic failure 67, MIM# 	619803) PMID:31985809 PMID:28339613
- GNB4: green, (monoallelic; Charcot-Marie-Tooth disease, dominant intermediate F, MIM# 615185; MONDO:0014074) PMID:23434117 PMID:28642160
- BPGM: green, (both monoallelic and biallelic (but biallelic mutations cause a more severe disease form); Erythrocytosis, familial, 8, MIM# 222800) PMID:1421379 PMID:27651169
- PSMA3: amber, (other; Proteasome-associated autoinflammatory syndrome 1 and digenic forms, MIM#256040) PMID:26524591
- CDSN: green, (biallelic; Peeling skin syndrome 1 MIM#270300; ichthyosiform erythroderma) PMID:24794518 PMID:18436651
- PIGU: amber, (biallelic; Glycosylphosphatidylinositol biosynthesis defect 21; OMIM #618590) PMID:31353022
- GATM: green, (both monoallelic and biallelic; Cerebral creatine deficiency syndrome 3, MIM# 612718; Fanconi renotubular syndrome 1, MIM# 134600) PMID:12468279 PMID:20682460
- DPH1: green, (biallelic; Developmental delay with short stature, dysmorphic facial features, and sparse hair, MIM# 616901) PMID:29362492 PMID:29410513
- DCDC2: green, (biallelic; Nephronophthisis 19, MIM# 616217; Sclerosing cholangitis, neonatal, MIM# 617394) PMID:25557784 PMID:27319779
- LOXL3 (lysyl oxidase like 3): green, (biallelic; Stickler syndrome, MONDO:0019354, LOXL3-related) PMID:30362103 PMID:25663169
- RAP1B: green, (monoallelic; Thrombocytopenia 1 with multiple congenital anomalies and dysmorphic facies, MIM# 620654) PMID:32627184 PMID:26280580
- EIPR1: green, (biallelic; Mendelian neurodevelopmental disorder MONDO:0100500, EIPR1-related) PMID:41058046
- TMEM107: green, (biallelic; Meckel syndrome 13 (MIM#617562); Orofaciodigital syndrome XVI (MIM#617563)) PMID:26518474 PMID:26595381
- HPS6: green, (biallelic; Hermansky-Pudlak syndrome 6, MIM# 614075; MONDO:0013558) PMID:12548288 PMID:17041891
- RORC: green, (both monoallelic and biallelic; Immunodeficiency 42, MIM# 616622; Autosomal recessive mendelian susceptibility to mycobacterial diseases due to complete RORgamma receptor deficiency, MONDO:001) PMID:26160376 PMID:32960152
- MACF1: green, (both monoallelic and biallelic; Lissencephaly 9 with complex brainstem malformation, MIM#	618325; Congenital myasthenic syndrome, MONDO:0018940, MACF1-related) PMID:30471716 PMID:37721175
- MAT1A: green, (both monoallelic and biallelic; Hypermethioninemia, persistent, autosomal dominant, due to methionine adenosyltransferase I/III deficiency MIM#250850; Methionine adenosyltransferase deficiency) PMID:27604308 PMID:7560086
- DDX3X: green, (x-linked; Intellectual developmental disorder, X-linked, syndrome, Snijders Blok type MIM# 300958) PMID:30266093 PMID:26235985
- FTSJ1: green, (x-linked; Intellectual developmental disorder, X-linked 9 MIM#309549) PMID:33771871 PMID:15342698
- DHODH: green, (biallelic; Miller syndrome, MIM# 263750) PMID:19915526 PMID:20220176
- PLAT: red, (monoallelic; Thrombophilia, familial, due to decreased release of tissue plasminogen activator  MONDO:0012872)
- PLK1: green, (biallelic; Neurodevelopmental disorder, PLK1-related, MONDO:0700092) PMID:33875846
- BBOX1: amber, (biallelic; Carnitine deficiency, MONDO:0017716, BBOX1-related) PMID:41022783
- SKIC3: green, (biallelic; Trichohepatoenteric syndrome 1, MIM# 222470) PMID:20176027 PMID:17318842
- ITPR2: red, (biallelic; isolated anhidrosis with normal sweat glands MONDO:0007118) PMID:25329695
- ZFX: green, (x-linked; Intellectual developmental disorder, X-linked syndromic 37, MIM# 301118) PMID:26350204 PMID:26740508
- MMP25: red, (unknown)
- IVD: green, (biallelic; Isovaleric acidaemia, MIM# 243500) PMID:15486829
- CYP4F22: green, (biallelic; Ichthyosis, congenital, autosomal recessive 5, MIM# 604777) PMID:16436457
- INTS1: green, (biallelic; Neurodevelopmental disorder with cataracts, poor growth, and dysmorphic facies, MIM# 618571) PMID:28542170 PMID:30622326
- CDKAL1: red, (unknown)
- HK1: green, (both monoallelic and biallelic; Neuropathy, hereditary motor and sensory, Russe type , MIM#605285; Haemolytic anaemia due to hexokinase deficiency, MIM# 235700) PMID:19536174 PMID:30778173
- SVBP: green, (biallelic; Neurodevelopmental disorder with ataxia, hypotonia, and microcephaly, MIM #618569; Spastic paraplegia 94, autosomal recessive, MIM# 621150) PMID:31363758 PMID:30607023
- PALLD (palladin, cytoskeletal associated protein): red, (unknown)
- RRM1: amber, (biallelic; Progressive external ophthalmoplegia with mitochondrial DNA deletions, autosomal recessive 6, MIM# 620647) PMID:35617047
- DIO1: amber, (monoallelic; Thyroid hormone metabolism, abnormal, 2, MIM# 619855) PMID:32718224
- CRLS1: green, (biallelic; Combined oxidative phosphorylation deficiency 57, MIM# 620167) PMID:35147173
- NAPB: green, (biallelic; Developmental and epileptic encephalopathy 107 MIM#620033) PMID:26235277 PMID:28097321
- LMBRD2 (LMBR1 domain containing 2): green, (monoallelic; Developmental delay with variable neurologic and brain abnormalities, MIM# 619694; Global developmental delay) PMID:32820033
- CFAP57: green, (biallelic; Spermatogenic failure 95, MIM# 620917; Van der Woude Syndrome) PMID:21574244 PMID:32764743
- SREBF1: green, (monoallelic; IFAP (ichthyosis follicularis, atrichia, and photophobia) syndrome 2, MIM619016; Mucoepithelial dysplasia, hereditary, MIM#158310) PMID:32497488 PMID:31790666
- NPTX1: green, (monoallelic; cerebellar ataxia MONDO#0000437, NPTX1-related) PMID:34788392 PMID:35288776
- GCNA (germ cell nuclear acidic peptidase): green, (x-linked; Spermatogenic failure, X-linked, 4, MIM# 301077) PMID:33963445
- PLEKHA7: amber, (monoallelic; Cleft lip/palate MONDO:0016044, PLEKHA7-related) PMID:29805042
- AGTPBP1: green, (biallelic; Neurodegeneration, childhood-onset, with cerebellar atrophy, MONDO:0032650)
- TTF2: red, (monoallelic; congenital hypothyroidism, thyroid dysgenesis, No OMIM #) PMID:30022773
- GAS1: red, (monoallelic; Holoprosencephaly MONDO:0016296) PMID:21842183 PMID:20583177
- PLA2G4A: green, (monoallelic; Gastrointestinal ulceration, recurrent, with dysfunctional platelets, MIM# 618372) PMID:18451993 PMID:25102815
- TTC19: green, (biallelic; Mitochondrial complex III deficiency, nuclear type 2, MIM#615157) PMID:21278747 PMID:23532514
- CRB2 (crumbs cell polarity complex component 2): green, (biallelic; Ventriculomegaly with cystic kidney disease, MIM# 219730; Focal segmental glomerulosclerosis 9, MIM# 616220) PMID:25557780 PMID:33687977
- GOLGA3: red, (biallelic; Primary ciliary dyskinesia MONDO:0016575, GOLGA3-related) PMID:23495255 PMID:32367404
- NSMCE2: amber, (biallelic; Seckel syndrome 10, MONDO:0014991) PMID:25105364
- RDX: green, (biallelic; Deafness, autosomal recessive 24, MIM# 611022) PMID:17226784 PMID:19215054
- KMT2A: green, (monoallelic; Wiedemann-Steiner syndrome, MIM# 605130 AD) PMID:16990798
- PLAA: green, (biallelic; Neurodevelopmental disorder with progressive microcephaly, spasticity, and brain anomalies, MIM# 617527) PMID:28007986 PMID:28413018
- PROKR2: green, (both monoallelic and biallelic; Hypogonadotropic hypogonadism 3 with or without anosmia, MIM# 244200) PMID:18826963 PMID:29161432
- VARS2: green, (biallelic; Combined oxidative phosphorylation deficiency 20; OMIM #615917) PMID:24827421 PMID:25058219
- OR2J3 (olfactory receptor family 2 subfamily J member 3): red, (unknown)
- AFP: amber, (both monoallelic and biallelic; Alpha-fetoprotein deficiency MIM#615969; [Hereditary persistence of alpha-fetoprotein] MIM#615970) PMID:15280901
- DSCAM: green, (monoallelic; Autism MONDO:0005260) PMID:34253863 PMID:32807774
- CCND1 (cyclin D1): red, (unknown; {Colorectal cancer, susceptibility to} MIM#114500; {Multiple myeloma, susceptibility to} MIM#254500) PMID:12097293 PMID:23502783
- IL23R: green, (biallelic; Immunodeficiency disease, MONDO:0021094; Inherited susceptibility to mycobacterial disease, MONDO:0019146, IL23R-related) PMID:30578351 PMID:35829840
- VPS37A: amber, (biallelic; Spastic paraplegia 53, autosomal recessive, MIM# 614898) PMID:22717650
- MMP2: green, (biallelic; Multicentric osteolysis, nodulosis, and arthropathy, MIM# 259600) PMID:11431697 PMID:15691365
- CD55: green, (biallelic; Complement hyperactivation, angiopathic thrombosis, and protein-losing enteropathy, MIM# 226300) PMID:28657829 PMID:28657861
- FOXP4: green, (monoallelic; Complex neurodevelopmental disorder MONDO:0100038) PMID:33110267
- DPP10: red, (unknown)
- SMAD4: green, (monoallelic; Juvenile polyposis/hereditary haemorrhagic telangiectasia syndrome, MIM# 175050; Polyposis, juvenile intestinal, MIM# 174900) PMID:30809044 PMID:15235019
- FREM1: green, (both monoallelic and biallelic (but biallelic mutations cause a more severe disease form); Manitoba oculotrichoanal syndrome 248450; Bifid nose with or without anorectal and renal anomalies, MIM# 608980) PMID:32016392 PMID:21931569
- AIMP1: green, (biallelic; Leukodystrophy, hypomyelinating, 3, MIM# 260600) PMID:21092922 PMID:24958424
- TUBA3D: amber, (monoallelic; keratoconus MONDO:0015486) PMID:29051577
- GALK1 (galactokinase 1): green, (biallelic; Galactokinase deficiency with cataracts MIM#230200; Disorders of galactose metabolism) PMID:27604308 PMID:5129682
- HRURF (HR upstream open reading frame): green, (monoallelic; Hypotrichosis 4, MIM# 146550) PMID:39872230 PMID:40433810
- FTO: green, (biallelic; Growth retardation, developmental delay, facial dysmorphism MIM#612938) PMID:19234441 PMID:19559399
- RBFOX2: green, (monoallelic; RBFOX2-related congenital heart disorder (MONDO:0100557)) PMID:27670201
- ATF3: red, (unknown)
- CENPF: green, (biallelic; Stromme syndrome (MIM#243605)) PMID:25564561 PMID:28407396
- LAMA4 (laminin subunit alpha 4): red, (monoallelic; Cardiomyopathy, dilated, 1JJ (MIM#615235)) PMID:17646580 PMID:26406308
- DDHD1: green, (biallelic; Hereditary spastic paraplegia 28, MONDO:0012256)
- GRID2 (glutamate ionotropic receptor delta type subunit 2): green, (unknown; Spinocerebellar ataxia, autosomal recessive 18 MIM#616204) PMID:32622959 PMID:32170608
- RIGI: green, (monoallelic; Singleton-Merten syndrome 2, MIM# 616298) PMID:25620203 PMID:30574673
- RIN2: green, (biallelic; Macrocephaly, alopecia, cutis laxa, and scoliosis, MIM#613075) PMID:19631308 PMID:20424861
- DNAH7: green, (biallelic; Primary ciliary dyskinesia, MONDO:0016575, DNAH7-related) PMID:34476482 PMID:35543642
- NEK1: green, (both monoallelic and biallelic; Short-rib thoracic dysplasia 6 with or without polydactyly, MIM# 263520; Orofaciodigital syndrome II , MIM# 252100) PMID:21211617 PMID:22499340
- MYO5A: green, (biallelic; Griscelli syndrome, type 1 MIM#214450) PMID:32275080 PMID:22711375
- PNKP: green, (biallelic; Ataxia-oculomotor apraxia 4, MIM#616267; Microcephaly, seizures, and developmental delay, MIM#613402) PMID:31436889 PMID:31707899
- U2AF2: green, (monoallelic; Developmental delay, dysmorphic facies, and brain anomalies, MIM#	620535) PMID:34112922 PMID:37092751
- TRMT10A: green, (biallelic; Microcephaly, short stature, and impaired glucose metabolism 1, MIM# 616033; MONDO:0000208) PMID:24204302 PMID:25053765
- CFAP91: green, (biallelic; spermatogenic failure MONDO:0004983) PMID:32161152
- MT-TK (mitochondrially encoded tRNA lysine): green, (mitochondrial; Mitochondrial disease (MONDO:0044970), MT-TK-related) PMID:9380435 PMID:19618438
- TGFBI (transforming growth factor beta induced): green, (both monoallelic and biallelic (but biallelic mutations cause a more severe disease form); Corneal dystrophy, multiple types, MONDO:0000764) PMID:9054935 PMID:33772078
- SH2D1A: green, (x-linked; Lymphoproliferative syndrome, X-linked, 1, MIM# 308240) PMID:6306053 PMID:9771704
- KDELR2: green, (biallelic; Osteogenesis imperfecta 21, MIM#	619131; Increased susceptibility to fractures) PMID:33053334
- OAS2 (2'-5'-oligoadenylate synthetase 2): green, (biallelic; Autoinflammation and autoimmunity, systemic, with immune dysregulation 2, MIM# 621409) PMID:36538032
- FEM1C: green, (monoallelic; Neurodevelopmental disorder, FEM1C-related MONDO:0700092) PMID:36336956 PMID:28135719
- IDS: green, (x-linked; Mucopolysaccharidosis II, MIM# 309900; MONDO:0010674) PMID:9921913 PMID:9762601
- ANLN: amber, (monoallelic; Focal segmental glomerulosclerosis 8, OMIM #616032) PMID:24676636 PMID:30002222
- C10orf71: green, (monoallelic; dilated cardiomyopathy MONDO:0005021) PMID:38950288
- MC2R: green, (biallelic; Glucocorticoid deficiency, due to ACTH unresponsiveness, MIM# 202200) PMID:8094489 PMID:8227361
- LIG3: green, (biallelic; Mitochondrial DNA depletion syndrome 20 (MNGIE type), MIM# 619780) PMID:33855352
- TGM1: green, (biallelic; Ichthyosis, congenital, autosomal recessive 1, MIM#242300) PMID:19890349 PMID:24261627
- TGM6 (transglutaminase 6): red, (monoallelic; Spinocerebellar ataxia 35, MIM# 613908) PMID:30670339 PMID:32426513
- CNKSR1 (connector enhancer of kinase suppressor of Ras 1): amber, (biallelic; Neurodevelopmental disorder, MONDO:0700092, CNKSR1-related) PMID:30450701 PMID:30237576
- MAN1B1 (mannosidase alpha class 1B member 1): green, (biallelic; Mental retardation, autosomal recessive 15, MIM#614202) PMID:24348268
- TYRP1: green, (biallelic; Albinism, oculocutaneous, type III, MIM# 203290; MONDO:0008747) PMID:9345097
- ELOVL5: green, (monoallelic; spinocerebellar ataxia type 38 MONDO:0014417) PMID:25065913
- SUPV3L1: amber, (biallelic; Mitochondrial disease, MONDO:0044970) PMID:39596606 PMID:35023579
- CFAP300: green, (biallelic; Ciliary dyskinesia, primary, 38, MIM# 618063) PMID:29727693 PMID:29727692
- MCPH1: green, (biallelic; Microcephaly 1, primary, autosomal recessive, MIM# 251200; MONDO:0009617) PMID:12046007 PMID:15199523
- MINAR2: green, (biallelic; Deafness, autosomal recessive 120, OMIM:620238) PMID:35727972
- SLC36A2: amber, (both monoallelic and biallelic; Hyperglycinuria MIM#138500; Iminoglycinuria, digenic MIM#242600) PMID:19033659 PMID:26141664
- NDUFB9: amber, (biallelic; Mitochondrial complex I deficiency, nuclear type 24, MIM#618245) PMID:22200994 PMID:38129218
- PTPRJ: amber, (biallelic; Thrombocytopenia 10, MIM# 620484) PMID:30591527
- OXR1: green, (biallelic; Intellectual disability; seizures) PMID:31785787
- RGS9BP: green, (biallelic; Bradyopsia, MIM# 608415) PMID:14702087 PMID:19818506
- CYP51A1: green, (biallelic; congenital cataract-severe neonatal hepatopathy-global developmental delay syndrome MONDO#0033853) PMID:22935719 PMID:26622071
- WSB2: green, (biallelic; Luo-Agrawal neurodevelopmental syndrome, MIM# 621552)
- STAT6: green, (monoallelic; Hyper-IgE syndrome 6, autosomal dominant, with atopy and allergies, MIM# 620532) PMID:36216080 PMID:36758835
- TRIM72 (tripartite motif containing 72): red, (biallelic; Limb girdle muscular dystrophy MONDO:0016971, TRIM72-related) PMID:40804694
- HEATR3 (HEAT repeat containing 3): green, (biallelic; Diamond Blackfan anaemia, MONDO:0015253, HEATR3 related)
- SETD1A: green, (monoallelic; Epilepsy, early-onset, with or without developmental delay, MIM# 618832; Neurodevelopmental disorder with speech impairment and dysmorphic facies, MIM# 619056) PMID:31197650 PMID:32346159
- MT-RNR2: red, (mitochondrial; mitochondrial disease MONDO:0044970, MT-RNR2-related) PMID:29233888 PMID:17761147
- TSEN34: red, (biallelic; Pontocerebellar hypoplasia type 2C, MIM# 612390) PMID:18711368
- POLD3 (DNA polymerase delta 3, accessory subunit): amber, (biallelic; Immunodeficiency 122, MIM# 620869) PMID:37030525 PMID:36395985
- MYL9: green, (biallelic; Megacystis-microcolon-intestinal hypoperistalsis syndrome, MIM#619365) PMID:29453416 PMID:33031641
- FEZF2: green, (monoallelic; neurodevelopmental disorder MONDO:0700092, FEZF2-related) PMID:38425142
- MPI: green, (biallelic; Congenital disorder of glycosylation, type Ib, MIM# 602579; MPI-CDG MONDO:0011257) PMID:12414827 PMID:9585601
- WDR5: green, (monoallelic; Neurodevelopmental disorder MONDO:0700092, WDR5-related) PMID:36408368
- TULP3: green, (biallelic; Hepatorenocardiac degenerative fibrosis, MIM# 619902)
- DNASE2: green, (biallelic; Autoinflammatory-pancytopaenia syndrome, MIM# 619858) PMID:29259162 PMID:31775019
- CMAS: red, (biallelic; Neurodevelopmental disorder, MONDO:0700092, CMAS-related) PMID:31495922
- AMH: green, (both monoallelic and biallelic; Persistent Mullerian duct syndrome, type I (MIM#261550); Hypogonadotropic hypogonadism, MONDO:0018555) PMID:32172781 PMID:31291191
- ILK: red, (monoallelic; Dilated cardiomyopathy MONDO:0005021, ILK-related) PMID:17646580 PMID:27886618
- DACH2: red, (monoallelic; Primary ovarian failure, MONDO:0005387, DACH2-related) PMID:15459172
- UHRF1: amber, (both monoallelic and biallelic; Multi locus imprinting disturbance in offspring; chromosome instability) PMID:29574422 PMID:28976982
- SERPINH1: green, (biallelic; Osteogenesis imperfecta, type X, MIM# 613848; Osteogenesis imperfecta type 10, MONDO:0013459) PMID:20188343 PMID:25510505
- RAB1A: green, (monoallelic; neurodevelopmental disorder MONDO:0700092, RAB1A-related) PMID:37924809 PMID:38091987
- VPS11: green, (biallelic; Leukodystrophy, hypomyelinating, 12, MIM# 616683) PMID:27120463 PMID:26307567
- SKAP2: red, (monoallelic; Inborn error of immunity, MONDO:0003778) PMID:40771593 PMID:34172489
- NR2E3: green, (both monoallelic and biallelic; Retinitis pigmentosa 37 - MIM#611131; Enhanced S-cone syndrome - MIM#268100) PMID:20301590 PMID:30324420
- MMP13: green, (both monoallelic and biallelic; Metaphyseal anadysplasia 1 (MIM#602111); Metaphyseal dysplasia, Spahr type (MIM#250400)) PMID:19615667 PMID:24781753
- OSMR: green, (both monoallelic and biallelic; Amyloidosis, primary localized cutaneous, 1 - MIM#105250; Inborn error of immunity, MONDO:0003778, OSMR-related) PMID:19375894 PMID:19528426
- IRAK3: red, (unknown)
- ACR: red, (biallelic; spermatogenic failure MONDO:0004983) PMID:37004249
- CHST14: green, (biallelic; Ehlers-Danlos syndrome, musculocontractural type 1 MIM# 601776) PMID:28306229 PMID:25703627
- GDF1: green, (both monoallelic and biallelic (but biallelic mutations cause a more severe disease form); Congenital heart defects, multiple types, 6 613854; Right atrial isomerism (Ivemark) 208530) PMID:32144877
- ARHGEF18: green, (biallelic; Retinitis pigmentosa 78 MIM#617433)
- NSD2: green, (monoallelic; Rauch-Steindl syndrome, MIM# 619695; Microcephaly) PMID:30345613 PMID:31171569
- ATP13A3: green, (both monoallelic and biallelic (but biallelic mutations cause a more severe disease form); Primary pulmonary hypertension 5, MIM#265400) PMID:31798832 PMID:30679663
- ATP11C: amber, (x-linked; Hemolytic anemia, congenital, X-linked  MIM#301015) PMID:41523080 PMID:40869043
- PDCD10: green, (monoallelic; Cerebral cavernous malformations 3 MIM#603285) PMID:30356112 PMID:15543491
- DOCK2: green, (both monoallelic and biallelic; Immunodeficiency 40 MIM# 616433; Inborn error of immunity, MONDO:0003778, DOCK2-related) PMID:26083206 PMID:29204803
- PPM1F: red, (biallelic; sclerosing cholangitis; short stature)
- ZNF750: red, (monoallelic; Seborrhea-like dermatitis with psoriasiform elements, MIM# 610227) PMID:22185198 PMID:16751772
- NHP2: green, (biallelic; Dyskeratosis congenita, autosomal recessive 2, MIM# 613987) PMID:18523010 PMID:31985013
- LINGO1: amber, (biallelic; Mental retardation, autosomal recessive 64, MIM# 618103) PMID:31668702
- SSX1: green, (x-linked; spermatogenic failure, X-linked, 5 MONDO:085947) PMID:36796361
- FBXL7: red, (biallelic; Hennekam lymphangiectasia-lymphedema syndrome MONDO:0016256)
- SOBP: red, (biallelic; Impaired intellectual development, anterior maxillary protrusion, and strabismus, MIM# 613671) PMID:21035105
- COL11A2: green, (both monoallelic and biallelic; Stickler syndrome type 3; Deafness, autosomal dominant 13 MIM#601868) PMID:10581026 PMID:25633957
- RPS20: amber, (monoallelic; Diamond Blackfan anaemia) PMID:32790018
- PDE8B: green, (monoallelic; Striatal degeneration, autosomal dominant, MIM#609161; Pigmented nodular adrenocortical disease, primary, 3, MONDO:0013616) PMID:20085714 PMID:26769607
- GABRA2: green, (monoallelic; Epileptic encephalopathy, early infantile, 78, MIM# 618557) PMID:29422393
- ODAD3: green, (biallelic; Ciliary dyskinesia, primary, 30, MIM# 616037) PMID:25192045 PMID:25224326
- WNT2B: green, (biallelic; Diarrhoea 9, MIM# 618168) PMID:29909964
- APPL1: red, (monoallelic; Maturity-onset diabetes of the young, type 14 MIM#616511) PMID:26073777 PMID:36208030
- ECM1: green, (biallelic; Urbach-Wiethe disease #247100) PMID:11929856 PMID:28720532
- RHOBTB2: green, (both monoallelic and biallelic; Epileptic encephalopathy, early infantile, 64, MIM#618004) PMID:29276004 PMID:29768694
- NDUFB10: green, (biallelic; fatal infantile lactic acidosis; cardiomyopathy) PMID:28040730 PMID:32025618
- KIZ: green, (biallelic; Retinitis pigmentosa 69, MIM# 615780) PMID:24680887 PMID:31556760
- CERKL: green, (biallelic; Retinitis pigmentosa 26, MIM# 608380) PMID:33322828 PMID:32865075
- KDM2A: green, (monoallelic; Neurodevelopmental disorder, MONDO:0700092, KDM2A-related) PMID:41468891
- EIF4E: red, (unknown; {Autism, susceptibility to, 19} MIM#615091) PMID:19556253 PMID:23263185
- MMS19: red, (biallelic; Neurodegenerative disease, MONDO:0005559, MMS19-related) PMID:38411040
- EEFSEC: green, (biallelic; Neurodevelopmental disorder with progressive spasticity and brain abnormalities, MIM#621102) PMID:39753114
- SLC2A9: green, (both monoallelic and biallelic (but biallelic mutations cause a more severe disease form); Hypouricaemia, renal, 2, MIM# 612076) PMID:19026395 PMID:19926891
- RCC1: green, (biallelic; Infection-induced acute-onset axonal neuropathy, MIM# 621333) PMID:40683276
- MEIS2: green, (monoallelic; Cleft palate, cardiac defects, and mental retardation (MIM#600987)) PMID:33427397 PMID:25712757
- CHKA: green, (biallelic; Neurodevelopmental disorder with microcephaly, movement abnormalities, and seizures, MIM#620023) PMID:35202461
- DDX54: red, (both monoallelic and biallelic; Neurodevelopmental disorder, MONDO:0700092, DDX54-related) PMID:31256877
- EIF2AK1: red, (monoallelic; Intellectual disability; white matter abnormalities) PMID:32197074
- IKBKB: green, (both monoallelic and biallelic; Immunodeficiency 15A, MIM# 618204; Immunodeficiency 15B, MIM# 615592) PMID:24369075 PMID:25216719
- NUP188: green, (biallelic; Sandestig-Stefanova syndrome, 618804; microcephaly) PMID:32021605 PMID:28726809
- NCOA3: red, (monoallelic; non-syndromic hearing loss) PMID:33326993
- TEAD1: amber, (monoallelic; Sveinsson chorioretinal atrophy, MIM# 108985) PMID:26091538 PMID:15016762
- CEP85L: green, (monoallelic; Lissencephaly, posterior predominant) PMID:32097630
- REDIC1: green, (biallelic; Infertility disorder, MONDO:0005047, C12orf40-related) PMID:41580510 PMID:37612290
- SH3BP2 (SH3 domain binding protein 2): green, (monoallelic; Cherubism, MIM#118400) PMID:11381256 PMID:22640988
- OXA1L: green, (biallelic; OXA1L-related combined oxidative phosphorylation deficiency MONDO:0000732) PMID:30201738 PMID:16435202
- LSR: green, (biallelic; Progressive familial intrahepatic cholestasis, MONDO:0015762, LSR-related; transient neonatal cholestasis) PMID:30250217 PMID:32303357
- ITFG2: green, (biallelic; Neurodevelopmental disorder (MONDO:0700092), ITFG2-related) PMID:28397838 PMID:33083013
- MCM10: amber, (biallelic; Immunodeficiency-80 with or without congenital cardiomyopathy (IMD80), MIM#619313; Susceptibility to CMV) PMID:32865517 PMID:33712616
- SMARCA5: green, (monoallelic; Neurodevelopmental disorder MONDO:0700092, SMARCA5-related) PMID:33980485
- NODAL: amber, (monoallelic; Heterotaxy, visceral, 5 (MIM#270100)) PMID:9354794 PMID:19064609
- AMTN: red, (monoallelic; Amelogenesis imperfecta, type IIIB) PMID:27412008 PMID:25715379
- SCO2: green, (biallelic; Cardioencephalomyopathy, fatal infantile, due to cytochrome c oxidase deficiency 1; Myopia 6) PMID:31844624 PMID:29351582
- IFT122: green, (biallelic; Cranioectodermal dysplasia 1, MIM# MIM#218330; MONDO:0021093) PMID:29037998 PMID:20493458
- AGA: green, (biallelic; Aspartylglucosaminuria, MIM# 208400; MONDO:0008830) PMID:1703489 PMID:1904874
- NAXE: green, (biallelic; Encephalopathy, progressive, early-onset, with brain oedema and/or leukoencephalopathy, MIM# 617186) PMID:27122014 PMID:27616477
- TRAPPC10: green, (biallelic; Neurodevelopmental disorder with microcephaly, short stature, and speech delay, MIM# 620027) PMID:30167849
- GMPPA (GDP-mannose pyrophosphorylase A): green, (biallelic; Alacrima, achalasia, and impaired intellectual development syndrome (MIM# 615510)) PMID:24035193 PMID:28574218
